Set: TG(20:3n6/20:5(5Z,8Z,11Z,14Z,17Z)/22:4(7Z,10Z,13Z,16Z))
Species: Homo sapiens
Database: Harmonizome dataset HMDB Metabolites of Enzymes
Link: http://www.hmdb.ca/metabolites/HMDB53968
Set type: metabolite
Association: protein-metabolite associations by manual literature curation
Measurement: association by literature curation

Genes (34):
MOGAT1, MTTP, CPT2, APOA1, PNLIP, PNLIPRP2, MGLL, LIPC, PLB1, APOA4, CPT1A, MOGAT3, P4HB, CPT1B, DGAT1, PNLIPRP1, CD36, LPL, LIPG, PNPLA4, APOA5, CETP, LIPE, APOB, LIPA,
APOC3, APOE, CEL, PNPLA3, DGAT2, SLC27A1, CES1, MOGAT2, LIPF
